Middle East Respiratory Syndrome
Homo sapiens, Harmonizome dataset DisGeNET Gene-Disease Associations

Link: https://www.disgenet.org/browser/0/1/0/C3694279
Set type: disease
Association: gene-disease associations curated from genetic association studies
Measurement: genetic association by data aggregation from genome-wide association and other genetic association studies

Genes (50):
TNF KIT MERTK RNASEL SH3BP5 ROBO3 IFNB1 KRT14 SIRT1 TMPRSS11A PDF DEFB4A PYCARD ASZ1 HSPA5 SLC5A5 DPP4 SARS1 CDSN STAT3 IFITM1 IL1B SH2D3C IFITM3 ISG15
GPER1 RIGI IRF3 TMPRSS2 CHRM3 CTSL CRP SARS2 ATP1A1 ADA DEFB4B CXCL10 PPIA SPECC1 MAX TLR7 VTN TSPO IFNA13 IFNA1 IFIH1 TRIM25 SH2D3A PLAAT4 PPP1CA
